Organism: Homo sapiens
Source: ChEA3 tissue library, circulatory
Content: genes co-expressed with the factor in samples of this tissue

Co-expressed genes (300):
TAF6 FAM86C1P DCLRE1B PTPA SF3B4 CDC25B RNF26 PALM3 SMPD4 PIGT POLR2E PRPF19 SMG9 UBA1 MDC1 U2AF2 SRRT DNMT1 CALM3 EEFSEC REEP4 TYMS METTL27 CHAF1A DROSHA
TCOF1 BSG SF3A1 KRI1 GEMIN8P4 CTDNEP1 CTSA FAM86C2P SMYD5 BRME1 RPA1 HIRIP3 TEX261 PYGO2 POLR3H PFN1 ELK1 NDOR1 RAVER1 TSR2 MTHFD1 FOXM1 NRSN2 RTL8A IPO4
AKT1S1 CNTROB CD320 METAP1D DNAAF3 TAF15 MRPL12 ARHGDIA TUBG1 CAPNS1 CHMP4B FAM86EP MLF2 PDAP1 BCL2L1 PARP2 ATIC SLC2A4RG LRFN1 DDX12P POLD2 MAPK8IP1 TMEM74 CCDC124 PMVK
HNRNPUL1 ACP2 HGH1 MEPCE RUSC1 FOXRED2 CPSF7 HDGF HNRNPUL2-BSCL2 IRAK1 TACC3 CDCA3 RPL8 ANP32B SSRP1 AC006449.1 AC006449.2 C1GALT1C1L MCM6 MRPL4 TPX2 ATP6V0E2 VAV2 PSMC5 AC234582.1
PROCA1 C5orf34 EXO1 RNF167 CDK4 CDK16 TCF19 SIGMAR1 TBC1D25 TTLL12 ADISSP CNPPD1 CCNE1 CCHCR1 DBF4B SPSB2 PSMF1 CCDC116 PSME3 RTN4RL2 KIFC1 RP5-1028K7.3 PAXX DSCC1 RALY
TIMELESS CTD-2021A8.3 CSTF2 IRF3 TEX14BP MYEOV TK1 PAQR6 FIZ1 DAZAP1 TELO2 ACD USP21 ASS1P12 CCDC86 NME1-NME2 TMPRSS6 ARL14EPL QTRT1 AAMP PSRC1 SLC25A22 SIX5 SAE1 ARHGAP33
RBM42 ZWINT TATDN2 SLC25A39 UCK1 PRR13 HNRNPAB KPTN CALML6 RUMY3 ASF1B COTL1 CYP26B1 TTC31 SLC4A2 ARHGEF5 ARF3 SMARCB1 DNTTIP1 PTPRH CCL27 FMC1-LUC7L2 PRR22 CDCA5 RP11-22B23.1
LAS1L MLST8 SACK1D SLC39A3 CLUH GSK3A NOP2 DTL NAT10 DTNBP1 PRMT5 NRL MOSPD3 RPS6KA4 PRPS1 KRT8P12 RP11-343C2.11 PRKCG WDR5 ILF3 BCL2L12 STAC3 TMEM177 FBXO17 DHX34
ATP5MF-PTCD1 HIRA KCNJ5-AS1 KRT18 ETV4 TUBB4B MRPS2 ADAT3 SUV39H1 RAB5C MEN1 POC1A YBX1 NSMF SORBS3 PELP1 RNF220 SDF4 UBTF WNT7A TMUB1 NCAPG2 HCN2 ALDH4A1 SLC25A10
EMD NRDC CCDC137 VSIG10L LDOC1 TRAIP CDK5RAP2 PAF1 SMKR1 MSRB1 FN3KRP TEAD4 PLK1 AAAS MELK LMF2 CFAP184 FOXD4 DOHH C8orf33 AIFM1 HRAS R3HDM4 NUDC PCNA
INCENP TOR3A ATP6V1E2 TFE3 MARS1 PIGO HSPBP1 RANGAP1 NUP62 REEP6 AATF CCDC22 CHTF18 SGTA RNF126 VARS1 FEN1 AC002985.3 HMBS HINT2 UBALD1 HSPD1 TSPAN17 GTF2H4 FBL
C19orf48P USP39 STK11IP ATP5MC1P4 CTA-253N17.1 PPP6R1 KIF4A TMEM109 CPSF4 RAB11B KRT80 ARAF SLC35A4 LRRC46 WASHC1 NELFB KHSRP RAB1B NCKIPSD AAR2 PAK4 TIGD3 PPP5C RP11-261C10.7 DKC1

Transcription factor: ZNF488 (zinc finger protein 488)
